GO term: thiamine diphosphate metabolic process
Species: Homo sapiens
Database: Gene Ontology annotations
Description: The chemical reactions and pathways involving thiamine diphosphate, a derivative of thiamine (vitamin B1) which acts as a coenzyme in a range of processes including the Krebs cycle.
Identifier: GO:0042357
Synonyms: thiamin diphosphate metabolic process; thiamin diphosphate metabolism; thiamin pyrophosphate metabolic process; thiamin pyrophosphate metabolism; thiamine diphosphate metabolism; thiamine pyrophosphate metabolic process
Parent terms: is a organophosphate metabolic process; is a thiamine-containing compound metabolic process
Child terms with annotated genes: thiamine diphosphate biosynthetic process (5)
Aspect: biological process
Evidence codes: IBA biological aspect of ancestor; IEA electronic annotation; ISS sequence or structural similarity

Genes annotated directly (1):
- THTPA (thiamine triphosphatase): involved in, ISS; IBA; IEA

Further genes annotated to more specific terms (4):
SLC19A2 SLC19A3 SLC25A19 TPK1
